# FYN

Organism: Homo sapiens
Source: Harmonizome dataset Pathway Commons Protein-Protein Interactions
Set type: interacting protein
Association: protein-protein associations from low-throughput or high-throughput protein-protein interaction data
Measurement: association by data aggregation

FYN proto-oncogene, Src family tyrosine kinase. This gene is a member of the protein-tyrosine kinase oncogene family. It encodes a membrane-associated tyrosine kinase that has been implicated in the control of cell growth. The protein associates with the p85 subunit of phosphatidylinositol 3-kinase and interacts with the fyn-binding protein. Alternatively spliced transcript variants encoding distinct isoforms exist. [provided by RefSeq, Jul 2008] (NCBI Entrez Gene Database, 2534)

Genes (922):
AAK1, ABCG2, ABI1, ABI2, ABL1, ABL2, ACOX3, ACP1, ACTA1, ACTA2, ACTB, ACTBL2, ACTC1, ACTG1, ACTG2, ACTN1, ACTN4, ACTR2, ACVR1, ACVR1B, ACVR2A, ACVR2B, ADAM15, ADAM28, ADCK1,
ADD2, ADK, AFDN, AFF4, AGAP2, AIRE, AKAP6, AKT1, AKT2, AKT3, ALDH18A1, ALDOA, ALPK3, ALPP, ANAPC5, ANAPC7, ANGPT2, ANP32A, ANXA2, ANXA6, AP2A1, AP2B1, AP2M1, APOL5, APP,
ARAF, ARHGAP32, ARHGAP33, ARHGEF11, ARHGEF7, ARRB1, ARRB2, ASAP1, ASAP2, ASB16, ATAD3B, ATF2, ATM, ATP5F1A, ATP5F1B, ATP5F1C, ATR, ATXN1, AURKA, AURKB, AXL, AZI2, B2M, BAIAP2, BAZ2A,
BCAR1, BCL3, BCR, BLK, BMP2K, BMP8B, BMPR1A, BMX, BRAF, BRCA2, BRD3, BRK1, BRPF3, BTC, BTK, C2CD5, C6, C7orf25, C8orf33, CACNA1F, CAD, CAMK2A, CAMK2B, CAMK2D, CAMK2G,
CAMKK2, CASP3, CASP8, CASR, CAST, CAV1, CBL, CBLB, CBLC, CCKBR, CCNH, CCR10, CD19, CD2, CD226, CD244, CD247, CD2AP, CD300LF, CD36, CD3E, CD3G, CD44, CD48, CD5,
CD55, CD79A, CD79B, CDC27, CDC37, CDC42, CDCP1, CDH1, CDH10, CDH11, CDH12, CDH13, CDH15, CDH16, CDH17, CDH18, CDH19, CDH2, CDH20, CDH22, CDH23, CDH24, CDH3, CDH4, CDH5,
CDH6, CDH7, CDH8, CDH9, CDHR1, CDHR2, CDK1, CDK12, CDK2, CDK3, CDK5, CDK7, CDK9, CDKL5, CELSR1, CELSR2, CELSR3, CENPA, CENPV, CEP43, CHAF1A, CHN2, CHRNA7, CKAP5, CLIC5,
CLK1, CLTC, CMA1, CNN1, CNN3, CNTFR, CNTN1, CNTNAP1, CNTRL, COL10A1, COL11A1, COL11A2, COL12A1, COL13A1, COL14A1, COL15A1, COL16A1, COL17A1, COL1A1, COL1A2, COL20A1, COL27A1, COL2A1, COL3A1, COL4A1,
COL4A2, COL4A3, COL4A4, COL4A5, COL4A6, COL5A1, COL5A2, COL5A3, COL6A1, COL6A2, COL6A3, COL8A1, COL8A2, COL9A1, COL9A2, COL9A3, COQ8A, CPM, CPSF6, CRIPTO, CRK, CRKL, CRMP1, CSF1R, CSF2RB,
CSK, CSMD2, CSNK1A1, CSNK1A1L, CSNK1D, CSNK1E, CSNK1G1, CSNK1G2, CSNK1G3, CSNK2A1, CSNK2A2, CSNK2B, CTLA4, CTNNA1, CTNNB1, CTNND1, CTNND2, CUX1, CYFIP2, CYP4F2, DAB2, DAG1, DAPP1, DCBLD2, DCC,
DCHS1, DCK, DCTPP1, DDR1, DDX41, DKKL1, DLG4, DLGAP1, DLGAP2, DLGAP3, DLGAP4, DLX4, DNASE1L2, DNM3, DOCK1, DOCK3, DOK1, DOK2, DOK3, DOK4, DPYSL2, DPYSL3, DPYSL4, DPYSL5, DSG2,
DUSP15, DVL1, DVL2, DVL3, DYRK1A, EFNA1, EFNA5, EFNB1, EFNB2, EFNB3, EFS, EGF, EGFR, EIF2AK1, EIF2AK4, EIF3J, ENO1, EPB41L3, EPHA1, EPHA2, EPHA3, EPHA4, EPHA5, EPHA6, EPHA7,
EPHA8, EPHB1, EPHB2, EPHB3, EPHB4, EPS15, ERBB2, ERBB3, ERBB4, EREG, EVL, EXTL3, F2RL2, FAM110A, FANCA, FAS, FASLG, FAT1, FAT2, FAT3, FCER1G, FCER2, FCGR1A, FCGR2A, FCGR2B,
FCGR2C, FCGR3A, FER, FES, FGF1, FGF10, FGF16, FGF17, FGF18, FGF19, FGF2, FGF20, FGF22, FGF23, FGF3, FGF4, FGF5, FGF6, FGF7, FGF8, FGF9, FGFR1, FGFR1OP2, FGFR2, FGFR3,
FGFR4, FGR, FLNA, FLNC, FLOT1, FLOT2, FLT1, FN1, FNBP4, FOLR1, FOS, FOXF2, FRK, FRS2, FRYL, FYB1, G3BP1, GAB1, GAB2, GAB3, GABBR1, GAD1, GAK, GAPVD1, GCFC2,
GFPT1, GIT1, GIT2, GNAI1, GNAI2, GNAI3, GNAO1, GNAS, GNAZ, GNB1, GNB2, GNB3, GNB4, GNB5, GNG10, GNG11, GNG12, GNG13, GNG2, GNG3, GNG4, GNG5, GNG7, GNG8, GNGT1,
GNGT2, GNS, GP6, GPC1, GPR45, GPR63, GPRC5A, GRAMD1A, GRAP, GRAP2, GRB10, GRB2, GRIN1, GRIN2A, GRIN2B, GSK3A, GSK3B, GSTZ1, GTF3A, GUCY2D, H3-3A, HBEGF, HCK, HCLS1, HCN2,
HCN4, HDAC6, HEXA, HIPK1, HLA-E, HNRNPA1, HNRNPCL1, HNRNPK, HNRNPR, HNRNPU, HOXC8, HRAS, HRNR, HSP90AA1, HSP90AB1, HTR6, IGF1R, IGHD, IGHG1, IGHG2, IGHG3, IGHG4, IGHM, IGKC, IGKV1-5,
IGKV4-1, IGLC1, IGLC2, IGLC3, IGLC6, IKBKG, IL1B, IL2RB, IL3RA, IL7R, INPPL1, INSR, IRS1, IRS2, ISG20L2, ITCH, ITGA1, ITGA10, ITGA11, ITGA2, ITGA2B, ITGA3, ITGA4, ITGA5, ITGA6,
ITGA7, ITGA8, ITGA9, ITGAD, ITGAE, ITGAL, ITGAM, ITGAV, ITGAX, ITGB1, ITGB2, ITGB3, ITGB4, ITGB5, ITGB6, ITGB7, ITGB8, ITGBL1, ITK, ITPR1, JAK1, JAK2, JUN, JUP, KCNA2,
KCNA4, KCNA5, KCNJ3, KDM1A, KDR, KHDRBS1, KIRREL1, KIT, KITLG, KL, KLB, KLRC2, KLRD1, KLRG1, KLRK1, KMT2B, KRAS, LAMA1, LAMA2, LAMA3, LAMA4, LAMA5, LAMB1, LAMB2, LAMB3,
LAMB4, LAMC1, LAMC2, LAMC3, LAT, LAT2, LCK, LCP2, LGALS1, LIMK1, LIMK2, LRBA, LRRFIP1, LSM14A, LTBP2, LYN, LYPD3, MAG, MAP2, MAP2K2, MAP3K11, MAP3K2, MAP3K3, MAP3K4, MAP4K1,
MAP4K2, MAP4K5, MAPK1, MAPK10, MAPK11, MAPK14, MAPK15, MAPK3, MAPK6, MAPK8, MAPK9, MAPT, MARK2, MARK3, MARK4, MCAM, MED14, MED28, MELK, MEPE, MISP, MKI67, MLLT1, MNAT1, MOS,
MS4A1, MTOR, MYL12A, MYO18A, NBEA, NCAM1, NCK1, NCK2, NCKAP1, NCKAP5, NCKIPSD, NDFIP2, NEDD4, NEDD9, NEK11, NEK8, NEK9, NELFB, NEXN, NFASC, NFS1, NGEF, NKX2-1, NLK, NMT1,
NPHS1, NPHS2, NPVF, NQO2, NR3C1, NR5A1, NRAS, NRG1, NRG2, NRG3, NRG4, NRP1, NTN1, NTN4, NTRK1, NTRK2, ORC1, PACSIN3, PAG1, PAK1, PAK2, PAK3, PAK4, PAX3, PAX7,
PCDH1, PCDH10, PCDH11X, PCDH11Y, PCDH12, PCDH15, PCDH18, PCDH19, PCDH20, PCDH7, PCDH8, PCDH9, PCDHA1, PCDHA10, PCDHA11, PCDHA12, PCDHA13, PCDHA2, PCDHA3, PCDHA4, PCDHA5, PCDHA6, PCDHA7, PCDHA8, PCDHA9,
PCDHAC1, PCDHAC2, PCDHB1, PCDHB10, PCDHB11, PCDHB12, PCDHB13, PCDHB14, PCDHB15, PCDHB16, PCDHB2, PCDHB3, PCDHB4, PCDHB5, PCDHB6, PCDHB7, PCDHB8, PCDHGA1, PCDHGA10, PCDHGA11, PCDHGA12, PCDHGA2, PCDHGA3, PCDHGA5, PCDHGA6,
PCDHGA7, PCDHGA8, PCDHGB1, PCDHGB2, PCDHGB4, PCDHGB6, PCDHGB7, PCDHGC3, PCDHGC4, PCDHGC5, PDCD6IP, PDE4A, PDE4D, PDGFA, PDGFB, PDGFRA, PDGFRB, PDHA1, PDIA2, PDPK1, PECAM1, PHKG2, PIK3AP1, PIK3C2A, PIK3CA,
PIK3CB, PIK3CD, PIK3CG, PIK3R1, PIK3R2, PIK3R3, PIK3R5, PIK3R6, PIP4K2A, PIP4K2B, PIP4K2C, PIP5K1A, PIP5K1B, PIP5K1C, PKD1, PKM, PKMYT1, PKN1, PKN3, PLA2G4A, PLAUR, PLCG1, PLCG2, PLD2, PLK1,
PLK4, PLXNA1, POLD1, PPP1R12A, PPP1R3D, PRICKLE3, PRKAA1, PRKAB1, PRKAB2, PRKACA, PRKACB, PRKACG, PRKCA, PRKCB, PRKCD, PRKCE, PRKCG, PRKCH, PRKCQ, PRKCZ, PRKD2, PRKDC, PRMT6, PROM1, PRX,
PTEN, PTK2, PTK2B, PTK6, PTPN11, PTPN13, PTPN18, PTPN4, PTPN5, PTPN6, PTPRA, PTPRC, PTPRE, PTPRF, PTPRT, PTPRZ1, PXN, RAC1, RACK1, RAF1, RAPGEF1, RASA1, RBMX, RHOA, RHOB,
RHOC, RIMS1, RIMS2, RIN3, RIPK2, ROCK2, RP1L1, RPL10, RPL17, RPP38, RPS6KA1, RPS6KA2, RPS6KA3, RPS6KA4, RPS6KA6, RRAS, RRAS2, RTN4, RTN4RL2, S1PR1, SACK1A, SCARF2, SCN5A, SDC3, SEC16A,
SELENON, SEMA3A, SEMA7A, SF3B4, SGK1, SH2B2, SH2D1A, SH2D2A, SH3BP2, SH3KBP1, SHANK3, SHC1, SHROOM2, SIGLEC10, SIK2, SIK3, SIT1, SKAP1, SKAP2, SLA, SLAMF1, SLC24A1, SLK, SNCA, SNX12,
SNX17, SNX3, SNX8, SOCS1, SOS1, SOS2, SP1, SPECC1, SPEG, SPHK1, SPHK2, SPN, SRC, SRRM2, SSB, STAT1, STAT3, STAT5A, STAT5B, STK16, STOM, SUV39H1, SUV39H2, SVIL, SYK,
SYNJ2, TANK, TAOK1, TAOK3, TBK1, TBKBP1, TCAP, TDRD1, TEC, TEK, TESK2, TGFB1I1, TGFBR1, TGOLN2, THY1, TIAM1, TMEM94, TMOD3, TMPO, TMX1, TNF, TNFRSF14, TNFRSF1A, TNIK, TNK1,
TNK2, TNNT1, TOM1L1, TRAF6, TRAIP, TRAT1, TREM2, TRIM24, TRIM28, TRIM39, TRIM69, TRPC6, TRPV4, TRPV6, TSKS, TTN, TUBA1B, TUBA3C, TUBA4A, TULP1, TULP4, TXK, TYK2, TYRO3, TYROBP,
UBC, UHRF2, ULK3, UNC119, UNC5B, VAV1, VAV2, VAV3, VEGFA, VPS13A, WAS, WASF1, WASF2, WASF3, WEE1, WIPF1, WNK2, XRCC1, YES1, YTHDC1, ZAP70, ZMYM2

Link: http://www.ncbi.nlm.nih.gov/gene/2534
